lipoprotein particle receptor binding
Homo sapiens, Harmonizome dataset GO Molecular Function Annotations

Interacting selectively and non-covalently with a lipoprotein particle receptor. (Gene Ontology, GO_0070325)

Link: http://amigo.geneontology.org/amigo/term/GO:0070325
Set type: molecular function
Association: gene-molecular function associations from curated gene annotations
Measurement: association by literature curation

Genes (20):
- LRP1 (LDL receptor related protein 1)
- APOA2 (apolipoprotein A2)
- PCSK9 (proprotein convertase subtilisin/kexin type 9)
- APOB (apolipoprotein B)
- APOA5 (apolipoprotein A5)
- SNX17 (sorting nexin 17)
- AP2M1 (adaptor related protein complex 2 subunit mu 1)
- DKK1 (dickkopf Wnt signaling pathway inhibitor 1)
- RELN (reelin)
- APOE (apolipoprotein E)
- HSP90B1 (heat shock protein 90 beta family member 1)
- APOA1 (apolipoprotein A1)
- LDLRAP1 (low density lipoprotein receptor adaptor protein 1)
- DNAJA1 (DnaJ heat shock protein family (Hsp40) member A1)
- CRP (C-reactive protein)
- MESD (mesoderm development LRP chaperone)
- LRPAP1 (LDL receptor related protein associated protein 1)
- APOC3 (apolipoprotein C3)
- LANCL1 (LanC like glutathione S-transferase 1)
- SYT1 (synaptotagmin 1)
